# tellurite transport

Organism: Escherichia coli K-12
Source: Gene Ontology annotations
Aspect: biological process
Evidence codes: IMP mutant phenotype

The directed movement of tellurite into, out of or within a cell, or between cells, by means of some agent such as a transporter or pore.

Genes annotated directly (2):
- pitA (metal phosphate:H(+) symporter PitA): acts upstream of or within, IMP PMID:23189244
- actP (acetate/glycolate:cation symporter): acts upstream of or within, IMP PMID:26211961

Identifier: GO:0015710
Parent terms: is a inorganic anion transport
